Organism: Homo sapiens
Source: Enrichr library lncHUB lncRNA Co-Expression
Set type: genes whose expression correlates most with the named gene across public RNA-seq samples
Resource: https://amp.pharm.mssm.edu/lnchub/

Genes (100):
- SMPD3 (sphingomyelin phosphodiesterase 3)
- CARMIL2 (capping protein regulator and myosin 1 linker 2)
- PRMT7 (protein arginine methyltransferase 7)
- PPP2R3B (protein phosphatase 2 regulatory subunit B''beta)
- GMFG (glia maturation factor gamma)
- E2F2 (E2F transcription factor 2)
- CD6 (CD6 molecule)
- LCK (LCK proto-oncogene, Src family tyrosine kinase)
- DGKA (diacylglycerol kinase alpha)
- CD7 (CD7 molecule)
- UBASH3A (ubiquitin associated and SH3 domain containing A)
- APBB1IP (amyloid beta precursor protein binding family B member 1 interacting protein)
- ZAP70 (zeta chain of T cell receptor associated protein kinase 70)
- H1-10 (H1.10 linker histone)
- ITK (IL2 inducible T cell kinase)
- BMF (Bcl2 modifying factor)
- SEPTIN1 (septin 1)
- CD8A (CD8 subunit alpha)
- ARL5C (ARF like GTPase 5C)
- TCF7 (transcription factor 7)
- GRAP2 (GRB2 related adaptor protein 2)
- CD8B (CD8 subunit beta)
- CD1A (CD1a molecule)
- ATP6AP1L (ATPase H+ transporting accessory protein 1 like (pseudogene))
- RGS10 (regulator of G protein signaling 10)
- FOXR1 (forkhead box R1)
- MTA3 (metastasis associated 1 family member 3)
- CD1D (CD1d molecule)
- UHRF1 (ubiquitin like with PHD and ring finger domains 1)
- STAG3 (STAG3 cohesin complex component)
- RAG2 (recombination activating 2)
- TMEM131L (transmembrane 131 like)
- RAG1 (recombination activating 1)
- HMGB2 (high mobility group box 2)
- CD3D (CD3 delta subunit of T-cell receptor complex)
- SASH3 (SAM and SH3 domain containing 3)
- LEF1 (lymphoid enhancer binding factor 1)
- CD3G (CD3 gamma subunit of T-cell receptor complex)
- CD247 (CD247 molecule)
- MZB1 (marginal zone B and B1 cell specific protein)
- SIT1 (signaling threshold regulating transmembrane adaptor 1)
- DNTT (DNA nucleotidylexotransferase)
- CEP128 (centrosomal protein 128)
- DEF6 (DEF6 guanine nucleotide exchange factor)
- PITPNM2 (phosphatidylinositol transfer protein membrane associated 2)
- ELOVL4 (ELOVL fatty acid elongase 4)
- PSMB11 (proteasome subunit beta 11)
- CD1B (CD1b molecule)
- CD1E (CD1e molecule)
- NFATC3 (nuclear factor of activated T cells 3)
- USP20 (ubiquitin specific peptidase 20)
- LAT (linker for activation of T cells)
- CD1C (CD1c molecule)
- TRAT1 (T cell receptor associated transmembrane adaptor 1)
- TRAF3IP3 (TRAF3 interacting protein 3)
- CBFA2T3 (CBFA2/RUNX1 partner transcriptional co-repressor 3)
- STMN1 (stathmin 1)
- TMEM275 (transmembrane protein 275)
- OR10T2 (olfactory receptor family 10 subfamily T member 2)
- CD2 (CD2 molecule)
- PRSS16 (serine protease 16)
- ARPP21 (cAMP regulated phosphoprotein 21)
- BCL11B (BCL11 transcription factor B)
- CERKL (CERK like autophagy regulator)
- SLAMF1 (signaling lymphocytic activation molecule family member 1)
- TESPA1 (thymocyte expressed, positive selection associated 1)
- TBATA (thymus, brain and testes associated)
- BHLHE23 (basic helix-loop-helix family member e23)
- PTCRA (pre T cell antigen receptor alpha)
- FBXL12 (F-box and leucine rich repeat protein 12)
- ACAP1 (ArfGAP with coiled-coil, ankyrin repeat and PH domains 1)
- SH3TC1 (SH3 domain and tetratricopeptide repeats 1)
- CD8B2 (CD8B family member 2)
- RHPN1 (rhophilin Rho GTPase binding protein 1)
- CDKN2D (cyclin dependent kinase inhibitor 2D)
- TBC1D10C (TBC1 domain family member 10C)
- THEMIS (thymocyte selection associated)
- HDAC7 (histone deacetylase 7)
- MTRFR (mitochondrial translation release factor in rescue)
- ADA (adenosine deaminase)
- CXorf65 (chromosome X open reading frame 65)
- LTB (lymphotoxin beta)
- RNASEH2B (ribonuclease H2 subunit B)
- SIVA1 (SIVA1 apoptosis inducing factor)
- CD3E (CD3 epsilon subunit of T-cell receptor complex)
- ACSF3 (acyl-CoA synthetase family member 3)
- PTPN2 (protein tyrosine phosphatase non-receptor type 2)
- NEIL3 (nei like DNA glycosylase 3)
- ADAMTS17 (ADAM metallopeptidase with thrombospondin type 1 motif 17)
- C17orf67 (chromosome 17 open reading frame 67)
- PVRIG (PVR related immunoglobulin domain containing)
- C12orf42 (chromosome 12 open reading frame 42)
- RHOH (ras homolog family member H)
- CCR9 (C-C motif chemokine receptor 9)
- TFDP2 (transcription factor Dp-2)
- TMIGD2 (transmembrane and immunoglobulin domain containing 2)
- SH2D1A (SH2 domain containing 1A)
- NAT14 (N-acetyltransferase 14 (putative))
- OR10R2 (olfactory receptor family 10 subfamily R member 2)
- EPHB6 (EPH receptor B6)

Gene list: LINC01163
